Organism: Homo sapiens
Source: Harmonizome dataset PID Pathways
Set type: pathway
Association: protein-pathway associations from curated pathways
Measurement: association by literature curation

Genes (17):
- ANTXR1 (ANTXR cell adhesion molecule 1)
- ANTXR2 (ANTXR cell adhesion molecule 2)
- CASP1 (caspase 1)
- IL18 (interleukin 18)
- IL1B (interleukin 1 beta)
- MAP2K1 (mitogen-activated protein kinase kinase 1)
- MAP2K2 (mitogen-activated protein kinase kinase 2)
- MAP2K3 (mitogen-activated protein kinase kinase 3)
- MAP2K4 (mitogen-activated protein kinase kinase 4)
- MAP2K6 (mitogen-activated protein kinase kinase 6)
- MAP2K7 (mitogen-activated protein kinase kinase 7)
- MAPK1 (mitogen-activated protein kinase 1)
- MAPK3 (mitogen-activated protein kinase 3)
- NLRP1 (NLR family pyrin domain containing 1)
- PGR (progesterone receptor)
- TNF (tumor necrosis factor)
- VCAM1 (vascular cell adhesion molecule 1)

Set: Cellular roles of Anthrax toxin
Link: http://public.ndexbio.org/#/network/bb877621-6190-11e5-8ac5-06603eb7f303
